# AUGUAGA

Organism: Homo sapiens
Source: miEAA, miRBase Seed family mature

microRNAs (1):
- hsa-miR-3668
